Organism: Homo sapiens
Source: Rat Genome Database disease ontology annotations
Evidence codes: EXP inferred from experiment; IAGP association of genotype and phenotype

Genes annotated directly (1):
- FLNA (filamin A): EXP from CTD PMID:12612583; IAGP from ClinVar; IAGP from OMIM; 17 more

Disease: otopalatodigital syndrome type 2
An otopalatodigital syndrome spectrum disorder characterized by disabling skeletal anomalies and variable malformations in the hindbrain, heart, intestines, and kidneys that frequently lead to perinatal death in males and less severe phenotypes in females that has material basis in hemizygous or heterozygous mutation in exons 3, 4, or 5 in males or exons 28 or 29 in females of the FLNA gene on chromosome Xq28.
Identifier: DOID:0111784
Synonyms: Andre syndrome; Faciopalatoosseous syndrome; FPO; OPD2; OPD II Syndrome; OPD Syndrome 2
Parent terms: is a X-linked dominant disease; is a otopalatodigital syndrome spectrum disorder
